Gene list: MP_ABNORMAL_MONOCYTE_MORPHOLOGY
Species: Mus musculus
Database: MSigDB 2026.2.Mm, Mammalian Phenotype Ontology
Description: any structural anomaly of the large, phagocytic mononuclear leukocytes produced in the vertebrate bone marrow and released into the blood
Exact source: MP:0002620

Members (316):
Mir122, Mslnl, Adm2, Kcne1, Slc13a3, Sh3tc1, Dip2c, Spta1, Tcim, Itgal, Lepr, Fut4, Pld4, Pik3cg, Npm1, Rnase6, Ahnak, Itga4, Bach2, Cx3cl1, Tusc2, C1ql3, Cpxm1, Pycr2, Ticam1,
Lef1, Arid4a, Sell, Gmds, Cxcr4, Ciz1, Ltbp4, Ppp2r2b, Cd209a, Hexb, Plau, Stat1, Gimap6, Pkhd1l1, Rbm7, Mpz, Wnt4, Runx1, Tspan33, Gcnt1, Srpk3, Csf1r, Tmem256, Gnb1l, Yipf6,
Synj1, Galnt3, Slc15a3, Nrxn1, Ociad1, Crabp1, Hbs1l, Adgrf5, Ptpn6, Slc35c1, Plce1, Gnmt, Clec4g, Scg5, Serpinb2, Gatad2b, Ifnb1, Chd7, Morc3, Twsg1, Sgpl1, Rnaseh2a, Nras, Epg5, Agbl4,
Atp5mk, Atf4, Setx, Atn1, Zc3h12d, Diaph1, Il18bp, Epx, Plcl2, Mmp11, Snrnp40, Cdkn1a, Usp22, Tent5a, Coro1a, Hrg, Stk10, Gpr68, Tmem248, Nfkbia, Cx3cr1, Ryk, Cops7a, Mpo, Fbxl19,
Pdgfc, Ly6a, Clpp, Col2a1, Herc1, Ifng, Sorbs1, Stk26, Wac, Arhgef1, Mefv, Ctsm, Capza1, Sun1, Ms4a8a, Abcc9, Itgb2, Zbtb46, Rnf10, Tmem268, Trap1, Eps8l2, Lgals3, Sox21, Bcl2l11,
Nsg1, Zfp36, Mtor, Cstb, Tmub1, Gpsm3, Aire, Tmem127, Setd5, Mmp9, Micu1, Itgae, Gnai2, Ppp2r5c, Inpp5d, Vcam1, Hhex, Prkdc, Prss27, Trappc9, Nlrc3, Txnl1, Gsdmc, Rft1, Ccr3,
Hmox2, Pole4, Rnf149, Arrdc4, Spns2, Lpin3, Cbx5, Tet2, Pdia6, Spag11a, Dph6, Foxp3, Lcn2, Irf8, Elmod1, Qpctl, Wbp1, Abcb4, Bmp7, Zswim1, Csf3, Ldlrad4, Epas1, Pdlim7, Rnf169,
Ifnar1, Scarb2, Sh3bp2, Cd19, Foxn2, Thbs1, Gfi1, Morrbid, Rag2, Lmbr1l, Dpp4, Myd88, Clptm1, Tbk1, Il4ra, Bscl2, Dido1, Was, Tgfb1, Itgb3, Mtch2, Tnfrsf1a, Lbr, Trim31, Irgc,
Mfap2, Fzd1, Clec4e, Fam3d, Btrc, Ankfy1, Cxcl1, Sh3yl1, Lrrtm1, Fbxo36, Cd22, Tor3a, Esr2, Hycc1, Mir146, Cab39, Amotl2, N4bp1, Senp1, Bmal1, Duoxa2, Col17a1, Nr4a1, Ccl7, Cacna2d1,
Cd177, App, Cabp1, Cebpa, Abcg1, Thop1, Clic5, Rxfp2, Asxl1, Grp, Pik3ap1, Ankrd46, Pik3c2a, Trim39, Psma8, Sh2b3, Ctsa, Susd6, Cd74, Pi4ka, Cog6, Stim1, 1700016L21Rik, Kcnk13, Zfp574,
Stau2, Flt3, Jak3, Spi1, Cnn2, Mospd2, Wipf1, Csf3r, Fzd9, Slc28a3, Asah1, Ly6l, Raf1, Pax5, Kmt2a, Iqcm, Flt3l, Brpf1, Taok1, Zfpm1, Arhgef16, Kiss1r, Unc13d, Nexmif, Katnal2,
Rnf216, Jak2, Slc6a6, Lyn, Apbb1ip, Gpr101, Tifab, Son, Rps9, Cdh10, Cxcr2, Nlrp3, Bbs5, Trex1, Lta, Skic8, Icam1, Il2rg, Trem1, Bcl6b, Fes, Bloc1s4, Id1, Vstm2l, Csf1,
Fabp1, Smad3, Ccr2, Atp2b1, Rel, Ccl2, Gt(ROSA)26Sor, Tnip1, Slfn2, Marchf6, Arhgap15, Mir142, Glra2, Gabarapl2, B3gnt6, Lmo2
